# copper ion transmembrane transport

Organism: Nakaseomyces glabratus CBS 138
Source: Gene Ontology annotations
Aspect: biological process
Evidence codes: IEA electronic annotation

The directed movement of copper cation across a membrane.

Genes annotated directly (2):
- CAGL0D04708g: acts upstream of or within, IEA
- CAGL0I02508g: acts upstream of or within, IEA

Identifier: GO:0035434
Synonyms: copper cation transmembrane transport; copper ion membrane transport
Parent terms: is a copper ion transport; is a monoatomic cation transmembrane transport
